Organism: Homo sapiens
Source: Harmonizome dataset HMDB Metabolites of Enzymes
Set type: metabolite
Association: protein-metabolite associations by manual literature curation
Measurement: association by literature curation

Genes (34):
CES1 CPT1B LIPG PNPLA4 DGAT1 APOE APOA1 LIPC LIPF MOGAT2 MGLL APOA5 PNLIP APOA4 P4HB PNLIPRP1 LIPE PNPLA3 APOC3 CPT2 CETP MTTP CD36 LPL PNLIPRP2
PLB1 MOGAT1 DGAT2 APOB CPT1A MOGAT3 SLC27A1 LIPA CEL

Set: TG(24:1(15Z)/18:3(9Z,12Z,15Z)/18:3(6Z,9Z,12Z))
Link: http://www.hmdb.ca/metabolites/HMDB52287
